Acute Tubulointerstitial Nephritis
Mus musculus, Rat Genome Database disease ontology annotations

Identifier: DOID:9007389
Parent terms: is a interstitial nephritis
Evidence codes: IMP mutant phenotype; ISO sequence orthology

Genes annotated directly (4):
- Tlr2 (toll-like receptor 2): IMP PMID:22194975
- Tlr4 (toll-like receptor 4): IMP PMID:22194975
- Apoa1 (apolipoprotein A-I): ISO PMID:22659101
- Clcn5 (chloride channel, voltage-sensitive 5): ISO from ClinVar
